GOBP_CELL_CYCLE_DNA_REPLICATION
Homo sapiens, MSigDB 2026.2.Hs, GO biological process

cell cycle DNA replication

Exact source: GO:0044786

Members (40):
- AICDA (activation induced cytidine deaminase)
- ATAD5 (ATPase family AAA domain containing 5)
- ATRX (ATRX chromatin remodeler)
- BCL6 (BCL6 transcription repressor)
- BLM (BLM RecQ like helicase)
- BRCA2 (BRCA2 DNA repair associated)
- CDC45 (cell division cycle 45)
- CDC7 (cell division cycle 7)
- CDT1 (chromatin licensing and DNA replication factor 1)
- DACH1 (dachshund family transcription factor 1)
- DBF4 (DBF4-CDC7 kinase regulatory subunit)
- DBF4B (DBF4B-CDC7 kinase regulatory subunit)
- DNA2 (DNA replication helicase/nuclease 2)
- DONSON (DNA replication fork stabilization factor DONSON)
- E2F7 (E2F transcription factor 7)
- E2F8 (E2F transcription factor 8)
- FBXO5 (F-box protein 5)
- FEN1 (flap structure-specific endonuclease 1)
- GINS1 (GINS complex subunit 1)
- GMNN (geminin DNA replication inhibitor)
- INO80 (INO80 complex ATPase subunit)
- LIG1 (DNA ligase 1)
- MCM2 (minichromosome maintenance complex component 2)
- MCM3 (minichromosome maintenance complex component 3)
- MCM4 (minichromosome maintenance complex component 4)
- MCM6 (minichromosome maintenance complex component 6)
- NUGGC (nuclear GTPase, germinal center associated)
- PCNA (proliferating cell nuclear antigen)
- POLA1 (DNA polymerase alpha 1, catalytic subunit)
- RAD51 (RAD51 recombinase)
- RECQL5 (RecQ like helicase 5)
- RTEL1 (regulator of telomere elongation helicase 1)
- TERF1 (telomeric repeat binding factor 1)
- TERF2 (telomeric repeat binding factor 2)
- TIPIN (TIMELESS interacting protein)
- TK1 (thymidine kinase 1)
- UPF1 (UPF1 RNA helicase and ATPase)
- WIZ (WIZ zinc finger)
- WRN (WRN RecQ like helicase)
- ZPR1 (ZPR1 zinc finger)
